Heat shock protein 70kD, C-terminal domain
Homo sapiens, Harmonizome dataset InterPro Predicted Protein Domain Annotations

Link: https://www.ebi.ac.uk/interpro/entry/IPR029048
Set type: protein domain
Association: protein-protein domain associations by sequence similarity to domain signatures
Measurement: association by computational motif search

Genes (12):
HSPA5, HSPA1L, HSPH1, HSPA2, ANKRD45, HSPA4, HSPA9, HSPA8, HSPA1A, HSPA4L, HYOU1, HSPA6
